L-cystine transport
Saccharomyces cerevisiae S288C, Gene Ontology annotations

The directed movement of L-cystine (also known as dicysteine) into, out of or within a cell, or between cells, by means of some agent such as a transporter or pore.

Identifier: GO:0015811
Parent terms: is a sulfur amino acid transport; is a neutral amino acid transport; is a L-amino acid transport; is a modified amino acid transport
Aspect: biological process
Evidence codes: IDA direct assay; IEA electronic annotation; IGI genetic interaction

Genes annotated directly (1):
- ERS1 (cystinosin-like protein ERS1): involved in, IGI with UniProtKB:O60931 PMID:15885099; IDA PMID:27142334; IEA
